# increased meiotic recombination

Organism: Schizosaccharomyces pombe
Source: PomBase single-locus phenotype annotations

A cellular process phenotype in which the occurrence of reciprocal meiotic recombination is increased.

Genes whose perturbation gives this phenotype (7):
- mek1 (meiosis-specific serine/threonine protein kinase): mek1delta (deletion, Other) PMID:20123974
- clr4 (histone lysine H3-K9 methyltransferase (Suv39) Clr4): clr4-G486D (amino_acid_mutation, Not assayed or wild type, cell growth assay) PMID:8001791
- ssb1 (DNA replication factor A subunit Ssb1): ssb1-R339H (amino_acid_mutation, Not assayed or wild type, Other) PMID:9111307
- hop1 (synaptonemal complex-associated protein hop1): hop1delta (deletion, Other) PMID:20123974
- rad50 (DNA repair protein Rad50): rad50delta (deletion, Other) PMID:20123974
- clr2 (SHREC complex subunit Clr2): clr2-760 (unknown, Not assayed or wild type, cell growth assay) PMID:8001791
- clr3 (class 2 histone deacetylase Clr3): clr3-735 (amino_acid_mutation, Not assayed or wild type, cell growth assay) PMID:8001791

Further genes annotated to more specific terms (9):
ade6, arp5, cig2, clr1, fml1, mhf1, mhf2, swi6, tel1

Identifier: FYPO:0000487
Parent terms: is a abnormal meiotic recombination
Child terms with annotated genes: increased intergenic meiotic recombination (5); increased meiotic recombination at silent mating-type cassette (2); increased intragenic meiotic recombination (2)
